Organism: Homo sapiens
Source: Harmonizome dataset GAD Gene-Disease Associations
Set type: disease
Association: gene-disease associations curated from genetic association studies
Measurement: genetic association by data aggregation from genome-wide association and other genetic association studies

Genes (27):
CCR3, CD80, CTLA4, FCGR2A, FCGR3A, HLA-DQA1, HLA-DQB1, HLA-DRA, HLA-DRB1, IL12A, IL12B, IL18RAP, IL1B, IL1RN, IL2, IL21, IL4, IL4R, MYO9B, REL, RGS1, SANBR, SH2B3, TAGAP, TNF,
UBD, VDR

Set: celiac disease;
A food allergy that is caused by a reaction located_in small intestine to gliadin, a prolamin (gluten protein) found in wheat, and similar proteins found in the crops of the tribe Triticeae. The disease is associated with HLA-DQ gene. It has_symptom abdominal pain, has_symptom constipation, has_symptom diarrhea, has_symptom nausea and vomiting, and has_symptom loss of appetite.. A malabsorption syndrome that is precipitated by the ingestion of GLUTEN-containing foods, such as wheat, rye, and barley. It is characterized by INFLAMMATION of the SMALL INTESTINE, loss of MICROVILLI structure, failed INTESTINAL ABSORPTION, and MALNUTRITION.|A food hypersensitivity that is caused by a reaction located_in small intestine to gliadin, a prolamin (gluten protein) found in wheat, and similar proteins found in the crops of the tribe Triticeae. The disease is associated with HLA-DQ gene. It has_symptom abdominal pain, has_symptom constipation, has_symptom diarrhea, has_symptom nausea and vomiting, and has_symptom loss of appetite.|A malabsorption syndrome that is precipitated by the ingestion of foods containing GLUTEN, such as wheat, rye, and barley. It is characterized by INFLAMMATION of the SMALL INTESTINE, loss of MICROVILLI structure, failed INTESTINAL ABSORPTION, and MALNUTRITION. (Experimental Factor Ontology, EFO_0001060)
